Set: Fetal Development-L1-Skeletal Muscle Cells
Species: Homo sapiens
Database: Enrichr library Azimuth 2023
Set type: marker genes of a cell type
Resource: https://azimuth.hubmapconsortium.org/

Genes (9):
ACTA1 ACTC1 MYH3 MYL1 MYL11 NEB TNNC2 TNNT3 TPM2
